# Cataract

Organism: Homo sapiens
Source: Enrichr library PheWeb 2019
Set type: genes mapped to variants associated with a trait
Resource: http://pheweb.sph.umich.edu/

Genes (27):
- NCR2 (natural cytotoxicity triggering receptor 2)
- PAXIP1 (PAX interacting protein 1)
- PPM1D (protein phosphatase, Mg2+/Mn2+ dependent 1D)
- DDIT4L (DNA damage inducible transcript 4 like)
- TMC7 (transmembrane channel like 7)
- FRG2C (FSHD region gene 2 family member C)
- SGTA (small glutamine rich tetratricopeptide repeat co-chaperone alpha)
- RFX3 (regulatory factor X3)
- RP11-295D22.1
- GMPR (guanosine monophosphate reductase)
- CNTN3 (contactin 3)
- SLC44A5 (solute carrier family 44 member 5)
- DAOA (D-amino acid oxidase activator)
- JPH3 (junctophilin 3)
- HTR5A-AS1 (HTR5A antisense RNA 1)
- HTR5A (5-hydroxytryptamine receptor 5A)
- TMEM270 (transmembrane protein 270)
- CFAP61 (cilia and flagella associated protein 61)
- TMPRSS2 (transmembrane serine protease 2)
- GDNF (glial cell derived neurotrophic factor)
- ANGPT1 (angiopoietin 1)
- LINC01644 (long independently transcribed non-coding RNA 1644)
- COLEC11 (collectin subfamily member 11)
- EDEM1 (ER degradation enhancing alpha-mannosidase like protein 1)
- NCAM2 (neural cell adhesion molecule 2)
- GPC5 (glypican 5)
- CUX1 (cut like homeobox 1)
